Transcription factor: SPDEF (SAM pointed domain containing ETS transcription factor)
Species: Homo sapiens
Database: TransmiR v3, ChIP-seq

Level 1: binding at a predicted promoter (30):
- hsa-mir-10396a
- hsa-mir-12128
- hsa-mir-12136
- hsa-mir-153-2
- hsa-mir-203b
- hsa-mir-340
- hsa-mir-3621
- hsa-mir-3648-2
- hsa-mir-378h
- hsa-mir-4429
- hsa-mir-4514
- hsa-mir-4530
- hsa-mir-4753
- hsa-mir-4761
- hsa-mir-5093
- hsa-mir-5194
- hsa-mir-548z
- hsa-mir-554
- hsa-mir-5707
- hsa-mir-582
- hsa-mir-595
- hsa-mir-6529
- hsa-mir-6737
- hsa-mir-6744
- hsa-mir-6794
- hsa-mir-6859-2
- hsa-mir-7-3
- hsa-mir-7112
- hsa-mir-8085
- hsa-mir-9898

Level 2: binding at a promoter supported by high-throughput data (23):
hsa-let-7i, hsa-mir-1285-1, hsa-mir-203a, hsa-mir-21, hsa-mir-301a, hsa-mir-3153, hsa-mir-3160-1, hsa-mir-3666, hsa-mir-4315-2, hsa-mir-4457, hsa-mir-4485, hsa-mir-4498, hsa-mir-454, hsa-mir-4664, hsa-mir-4723, hsa-mir-4756, hsa-mir-5009, hsa-mir-5094, hsa-mir-612, hsa-mir-628, hsa-mir-6840, hsa-mir-6847, hsa-mir-6872
